GO term: ATP-gated ion channel activity
Species: Dictyostelium discoideum
Database: Gene Ontology annotations
Description: Enables the transmembrane transfer of an ion by a channel that opens when ATP has been bound by the channel complex or one of its constituent parts.
Identifier: GO:0035381
Parent terms: is a ligand-gated channel activity
Aspect: molecular function
Evidence codes: IBA biological aspect of ancestor; IDA direct assay

Genes annotated directly (5):
- p2xD (hypothetical protein): enables, IBA
- p2xA (P2X receptor): enables, IBA
- p2xE (hypothetical protein): enables, IDA PMID:19833731; IBA
- p2xB (hypothetical protein): enables, IDA PMID:19833731; IBA
- p2xC (hypothetical protein): enables, IBA
